# NHL repeat, subgroup

Organism: Homo sapiens
Source: Harmonizome dataset InterPro Predicted Protein Domain Annotations
Set type: protein domain
Association: protein-protein domain associations by sequence similarity to domain signatures
Measurement: association by computational motif search

Genes (9):
NHLRC1, NHLRC2, NHLRC3, NHLRC4, PAM, TRIM2, TRIM3, TRIM32, TRIM71

Link: https://www.ebi.ac.uk/interpro/entry/IPR013017
